# GREB1L

Organism: Homo sapiens
Source: miEAA, miRTarBase mature

microRNAs (14):
hsa-miR-5011-5p hsa-miR-603 hsa-miR-362-3p hsa-miR-484 hsa-miR-26b-5p hsa-miR-3941 hsa-miR-329-3p hsa-miR-18a-3p hsa-miR-4789-5p hsa-miR-8485 hsa-miR-1277-5p hsa-miR-4704-5p hsa-miR-190a-3p hsa-miR-4719
